Organism: Homo sapiens
Source: Harmonizome dataset DGIdb Drug Targets 2026
Set type: drug
Association: protein-drug associations by data aggregation and curation
Measurement: association by data aggregation

Genes (10):
- ALOX15 (arachidonate 15-lipoxygenase)
- POLH (DNA polymerase eta)
- CBX1 (chromobox 1)
- FEN1 (flap structure-specific endonuclease 1)
- HPGD (15-hydroxyprostaglandin dehydrogenase)
- KDM4E (lysine demethylase 4E)
- HSD17B10 (hydroxysteroid 17-beta dehydrogenase 10)
- MAPT (microtubule associated protein tau)
- KDM4A (lysine demethylase 4A)
- CYP3A4 (cytochrome P450 family 3 subfamily A member 4)

Set: ATHRAQUINONES A
Link: https://dgidb.org/results?searchType=drug&searchTerms=ATHRAQUINONES A
